Organism: Mus musculus
Source: CellMarker 2.0
Tissue: Liver
Condition: normal

Marker genes (11):
- Cd3e (CD3 antigen, epsilon polypeptide): reported as CD3; experiment (PMID 33320839)
- Cd4 (CD4 antigen): experiment (PMID 33320839)
- CD8: experiment (PMID 33320839)
- Cxcr6 (C-X-C motif chemokine receptor 6): experiment (PMID 33320839)
- Foxp3 (forkhead box P3): experiment (PMID 33320839)
- Il2ra (interleukin 2 receptor, alpha chain): reported as CD25; experiment (PMID 33320839)
- Klrb1c (killer cell lectin-like receptor subfamily B member 1C): reported as NK1.1; experiment (PMID 33320839)
- PD-L1: experiment (PMID 33320839)
- Pdcd1 (programmed cell death 1): reported as PD-1; experiment (PMID 33320839)
- Ptprc (protein tyrosine phosphatase receptor type C): experiment (PMID 33320839)
- TCR-β: experiment (PMID 33320839)

Cell type: Lymphoid cell, Liver
Cell Ontology: CL:0001065
Papers: PD-1 blockade improves Kupffer cell bacterial clearance in acute liver injury. The Journal of clinical investigation 2020 (PMID 33320839)
